Organism: Sus scrofa
Source: Gene Ontology annotations
Aspect: molecular function
Evidence codes: IBA biological aspect of ancestor; IEA electronic annotation

Genes annotated directly (1):
- ADSL (adenylosuccinate lyase): enables, IEA; IBA

GO term: N6-(1,2-dicarboxyethyl)AMP AMP-lyase (fumarate-forming) activity
Catalysis of the reaction: N6-(1,2-dicarboxyethyl)AMP = fumarate + AMP.
Identifier: GO:0004018
Parent terms: is a amidine-lyase activity
